Organism: Homo sapiens
Source: Harmonizome dataset DISEASES Text-mining Gene-Disease Association Evidence Scores
Set type: disease
Association: gene-disease associations from automated text-mining of biomedical literature
Measurement: association by text-mining

Genes (11):
RPL39, RPL39L, CRTC1, MAML2, RGMB, BCL2, BIRC5, MMP2, AR, BAX, MMP9

Gene list: lacrimal gland carcinoma
